PMC7136968-EMMM-12-e11466-s004.xlsx-GeneSets-Tumor Up - Lung Cancer Stroma - GSE22862
Homo sapiens, Enrichr library Rummagene signatures

Study: PMC7136968, GSE22862
Set type: gene sets mined from supplementary tables of open-access papers
Resource: https://rummagene.com/

Labelled up (72):
- COL1A1 (collagen type I alpha 1 chain)
- OR2M2 (olfactory receptor family 2 subfamily M member 2)
- LRRC15 (leucine rich repeat containing 15)
- TUBA3D (tubulin alpha 3d)
- KIR2DL5B (killer cell immunoglobulin like receptor, two Ig domains and long cytoplasmic tail 5B)
- H3C13 (H3 clustered histone 13)
- OR2L3 (olfactory receptor family 2 subfamily L member 3)
- UCHL1 (ubiquitin C-terminal hydrolase L1)
- KIR3DL2 (killer cell immunoglobulin like receptor, three Ig domains and long cytoplasmic tail 2)
- H3C15 (H3 clustered histone 15)
- SPP1 (secreted phosphoprotein 1)
- MMP9 (matrix metallopeptidase 9)
- IGFBP3 (insulin like growth factor binding protein 3)
- GREM1 (gremlin 1, DAN family BMP antagonist)
- CDC20 (cell division cycle 20)
- THBS2 (thrombospondin 2)
- SFRP4 (secreted frizzled related protein 4)
- KIR2DS3 (killer cell immunoglobulin like receptor, two Ig domains and short cytoplasmic tail 3)
- S1PR5 (sphingosine-1-phosphate receptor 5)
- ADAM12 (ADAM metallopeptidase domain 12)
- SENP5 (SUMO specific peptidase 5)
- KRT6A (keratin 6A)
- KIR2DL4 (killer cell immunoglobulin like receptor, two Ig domains and long cytoplasmic tail 4)
- KIR2DS2 (killer cell immunoglobulin like receptor, two Ig domains and short cytoplasmic tail 2)
- KIR2DP1 (killer cell immunoglobulin like receptor, two Ig domains pseudogene 1)
- KIR2DS5 (killer cell immunoglobulin like receptor, two Ig domains and short cytoplasmic tail 5)
- ASPN (asporin)
- FAP (fibroblast activation protein alpha)
- STEAP1 (STEAP family member 1)
- CTHRC1 (collagen triple helix repeat containing 1)
- OR2L8 (olfactory receptor family 2 subfamily L member 8)
- KRT6C (keratin 6C)
- MMP14 (matrix metallopeptidase 14)
- STEAP1B (STEAP family member 1B)
- MMP12 (matrix metallopeptidase 12)
- COL3A1 (collagen type III alpha 1 chain)
- OR2L5 (olfactory receptor family 2 subfamily L member 5)
- OR2M7 (olfactory receptor family 2 subfamily M member 7)
- TUBA3C (tubulin alpha 3c)
- KIR3DL1 (killer cell immunoglobulin like receptor, three Ig domains and long cytoplasmic tail 1)
- SFRP2 (secreted frizzled related protein 2)
- COMP (cartilage oligomeric matrix protein)
- KIR2DL1 (killer cell immunoglobulin like receptor, two Ig domains and long cytoplasmic tail 1)
- OR2M5 (olfactory receptor family 2 subfamily M member 5)
- CXCL13 (C-X-C motif chemokine ligand 13)
- MFAP5 (microfibril associated protein 5)
- CD79A (CD79a molecule)
- THY1 (Thy-1 cell surface antigen)
- KIR3DL3 (killer cell immunoglobulin like receptor, three Ig domains and long cytoplasmic tail 3)
- PCP4 (Purkinje cell protein 4)
- RPS2 (ribosomal protein S2)
- H3C14 (H3 clustered histone 14)
- KIR2DS1 (killer cell immunoglobulin like receptor, two Ig domains and short cytoplasmic tail 1)
- SULF1 (sulfatase 1)
- COL11A1 (collagen type XI alpha 1 chain)
- KIR2DL5A (killer cell immunoglobulin like receptor, two Ig domains and long cytoplasmic tail 5A)
- KIR2DL2 (killer cell immunoglobulin like receptor, two Ig domains and long cytoplasmic tail 2)
- KRT6B (keratin 6B)
- OR2L2 (olfactory receptor family 2 subfamily L member 2)
- VCAN (versican)
- POSTN (periostin)
- KIR3DP1 (killer cell immunoglobulin like receptor, three Ig domains pseudogene 1)
- CXCL14 (C-X-C motif chemokine ligand 14)
- KIR2DS4 (killer cell immunoglobulin like receptor, two Ig domains and short cytoplasmic tail 4 (gene/pseudogene))
- MMP1 (matrix metallopeptidase 1)
- MTRF1L (mitochondrial translation release factor 1 like)
- OR2M3 (olfactory receptor family 2 subfamily M member 3)
- ITGA11 (integrin subunit alpha 11)
- KIR3DS1 (killer cell immunoglobulin like receptor, three Ig domains and short cytoplasmic tail 1)
- KIR2DL3 (killer cell immunoglobulin like receptor, two Ig domains and long cytoplasmic tail 3)
- RPS4X (ribosomal protein S4 X-linked)
- COL1A2 (collagen type I alpha 2 chain)
